ZNF80 (zinc finger protein 80)
Homo sapiens, ChEA3 tissue library, endocrine glands

Content: genes co-expressed with the factor in samples of this tissue

Co-expressed genes (300):
DYDC2, CCNYL2, FAM182B, AC136612.1, ABCG2, F2RL2, LINC03040, SLC22A4, TCP11L2, HNRNPA1P41, CCRL2, RP11-700F16.2, H3C4, RAD17P1, RP11-350E12.5, TSPO2, RP11-363H12.1, CD46P1, CR1L, RP11-42O15.2, RP11-428F18.2, RP11-76H14.2, MEIKIN, RP11-47F1.1, SEMG2,
CT45A6, RHAG, TRIM10, COPS8P2, CA8, CIBAR1P1, MTCYBP22, TRBV5-1, FTLP15, HTN3, ARG1, SLC17A4, BTNL2, HIGD1AP16, AC004019.10, GS1-542M4.3, CLIC4P1, PDCL2, EPB42, CTD-2313D3.1, VN1R48P, GYPB, SLC25A38P1, ABCC13, CTC-756D1.1,
DMRTB1, SPTA1, GPHA2, H1-12P, ELOBP1, EEF1A1P27, GID8, FRG1FP, RPL12P30, NOL4, TMCO5B, SMIM45, EFCAB8, PTGES3P3, AC005086.1, BPGM, RP11-147K6.1, RP11-64D22.1, PHOSPHO1, SERPINI1, SDCBPP3, IPO8P1, RP11-791G16.2, AIRE, ZNF23,
RP11-347H15.5, HBM, TMCC2, CRIP3, SMIM5, GYPA, AC019129.1, ERMAP, PAX4, GPR146, GPR22, ESX1, RPLP0P7, DPM2, ERICH3, NFE2, RP1-102E24.1, PIM1, HMBS, KLHL34, RP11-364B6.2, RPL7P24, IBA57, GRAP2, ACTG1P21,
CT47A12, UBBP5, RP11-1018J11.1, RP11-134E15.2, CCDC174, ICAM4, GIP, ANKRD20A7P, NDUFB4P11, ADAMTS6, RP11-270C12.3, ELAVL3, CPNE1, CISD2, OR8B5P, ASAH2, NLRP7, CEP250, NKPD1, BRD9, HOXB5, RP11-402J6.3, RP1-99E18.2, TMIE, ZNF732,
IQCF1, GSKIP, RP11-566K19.8, RSPH9, ST6GALNAC1, SIRT7, CYP1A2, LYL1, BEND4, CALB1, USP15, MOB1B, AC074121.4, FTH1P20, FAM133A, AHSP, NPM1P39, UGT1A10, AL031664.1, HOXB13, USP24P1, ACTBP1, MAP2K3, RP11-55K22.2, ZCWPW1,
ZNF746, RPL30P4, WDR46, VWCE, SMOC1, RP11-82H13.2, IGHV1OR15-6, RNF19A, FAR2P1, UNC13D, AC007040.11, RP11-218E15.1, MYEOV, OR4A14P, H2AZP3, SPATA31C2, CDH13, CNGB1, RP11-345K9.3, RP11-566K19.11, TNRC18P3, SPANXA1, SPANXA2, VCF2, MMP13,
SULT1C5P, NF1P2, WTAPP1, NPM1P25, ACTBL2, NCKAP5, SLC8A2, CAGE1, INTS6L, FLYWCH1P1, SDE2, PHF2P2, INHBA, ACSBG1, OR51I1, DYNC1LI1, SACK1E, DPCD, ACSL6, MOSPD1, BMP2K, PIM2, ZNF560, MLLT3, GTF2IP3,
AC005336.4, GRIN2B, HTR2C, SNX18P4, APCDD1L, NPFF, RP3-454G6.2, TUBBP6, NPTXR, KRT79, NUDT11, SMIM1, RP11-350E12.6, ANKRD20A1, OR51B4, TMEM131L, NPRL3, MYOCD, COL12A1, RP11-456J20.1, PATE3, GYPE, RP11-336F14.1, AL513412.1, CYP4F11,
RP11-275A14.1, FECH, MRPL45P1, RP11-254A17.1, NF1P6, USP6, DRD3, ARSI, GATA1, DNAAF11P1, RPS3AP25, XAGE1B, NETO1, HBQ1, ARL4AP1, RP3-507I15.1, SYNJ2, ASB7, ZMYM6, RP11-278J20.2, MFSD2B, OR51K1P, RP11-1E11.2, POTEI, RP11-548H18.2,
AC074141.3, RP11-460B17.1, MTCO1P7, SNX18P9, RPL13AP25, ANKRD20A8P, OR51B2, RP11-697N18.3, LVRN, SOX6, CTAG2, TRIM23, PPIAP31, ZNRD2, HERC2P9, SLC6A9, CCDC71L, XAGE1A, OR2P1P, CTD-3092A11.1, UGT1A8, SLC17A9, PPP4R3C, YPEL3, TCEAL6,
SLC4A1, CDH8, SORBS1, RP1-290F12.3, CSN1S1, OR51A10P, OR51B5, TIE1, CCDC144NL, GAB1, RESF1, RP11-344E13.1, CDCP1, H2BC19P, ITCH, ACHE, CCDC13, RP11-466F5.6, MPP1, DCUN1D1, EMSY, NAA11, OR2J2, CNBD1, BCAS1
